# Epidermolysis bullosa

Organism: Homo sapiens
Source: Enrichr library Rare Diseases GeneRIF Gene Lists
Set type: genes associated with a disease
Resource: https://www.ncbi.nlm.nih.gov/gene/about-generif

Genes (74):
IL31, CD151, BMP1, MAPK3, FLII, SERPINH1, ITGB4, RPS27A, HMGB1, COL1A2, TSPEAR, AKT1, LDLR, G0S2, ACTN1, PLOD3, SLCO1B3, COL3A1, CHRNE, LAMA3, MIR29A, IL18, TGM2, COL7A1, DST,
FERMT2, ADAM17, GRHL2, TGM5, COL17A1, HSP90AA1, KRT15, CXCL8, PLEC, KLHL24, LAMB3, ITGB1, FERMT1, COL4A5, RORA, COL1A1, COL16A1, MMP1, IGFBP3, LAMC2, MAPK14, CFI, CDKN2A, ITGA6, STUB1,
PKP1, TP53, MAPK1, ATP2A2, HLA-DRB1, VIM, FLG, COCH, EXPH5, ENAM, KRT17, FN1, PLCG2, TGFB1, ITGA3, KRT14, FUS, MMP9, KRT1, TRADD, DSP, BCOR, KRT5, WNT10A
